# interleukin

Organism: Homo sapiens
Source: Harmonizome dataset GeneRIF Biological Term Annotations
Set type: biological term
Association: gene-biological term associations from literature-supported statements describing functions of genes
Measurement: association by literature curation

An interleukin is a multifunctional cytokine produced by leukocytes for regulating immune responses. (Experimental Factor Ontology, EFO_0004100)

Genes (271):
ABCA1, ABCB1, ADAD1, ADAM33, ADIPOQ, ADORA2B, ADRA1A, AHR, AKT1, ANGPT2, APOE, APP, B2M, B3GAT1, BCL2, BLTP1, BPI, BTLA, CADM1, CASP4, CCL2, CCL20, CCN1, CCR3, CCR7,
CD14, CD28, CD34, CD38, CD4, CD40, CD40LG, CD44, CD48, CD74, CD8A, CEBPB, CHI3L1, CREM, CRP, CTLA4, CX3CR1, CXCL1, CXCL10, CXCL13, CXCL8, CXCR1, CXCR2, CXCR4, CYP3A4,
DEFA5, DEFT1P2, DOCK10, EDN1, EGFR, ELANE, ELAVL1, ENTPD1, ERAP1, F2R, F2RL1, F3, FASLG, FCGR2A, FERMT2, FFAR2, FOSL2, FOXP3, GATA3, GSK3B, GZMB, HAS2, HAVCR2, HDAC11, HIF1A,
HK2, HLA-DRB1, HLA-G, HMGB1, HMOX1, HOXC9, HP, HSF1, ICAM1, ID3, IFNA1, IFNB1, IFNG, IFNGR1, IFNL1, IFNL2, IFNL3, IFNLR1, IGF1, IGF2, IL10, IL10RA, IL11, IL11RA, IL12A,
IL12B, IL12RB2, IL13, IL13RA1, IL15, IL15RA, IL17A, IL17F, IL17RA, IL18, IL18R1, IL1A, IL1B, IL1R1, IL1R2, IL1RN, IL2, IL20, IL21, IL21R, IL22, IL23A, IL23R, IL24, IL25,
IL27, IL27RA, IL2RA, IL3, IL33, IL33R, IL3RA, IL4, IL4R, IL5, IL6, IL6R, IL6ST, IL7, IL7R, IL9, ILF3, IRAK2, IRAK4, IRF1, IRF8, ITGA5, ITGAM, ITGAX, ITGB1,
ITGB2, ITGB5, JAK1, JUN, JUND, KIR3DL2, LCK, LCN2, LEP, LTA, LTBR, MAF, MAFF, MAP3K7, MAPK1, MAPK14, MAPK3, MEP1A, MEP1B, MIF, MIR155, MIR181A1, MIR193A, MIR193B, MIR223,
MMP1, MMP2, MMP7, MSR1, MTHFR, MYD88, NAMPT, NCAM1, NFATC1, NFATC2, NFE2, NFE2L2, NFKB1, NFKBIA, NGF, NKRF, NLRC5, NLRP10, NLRP3, NOS3, NR1I3, NR2E1, NR3C1, NRAS, PFKFB3,
PIK3C3, PIK3CG, PLAU, PRDM1, PRKACA, PRKCZ, PSEN1, PSMD10, PTGDR2, PTGFR, PTGS2, PTH, PTPN11, PYCARD, RELA, RELB, S100B, SDC2, SDC4, SELP, SERPINE1, SIRT1, SLPI, SNCA, SNRNP70,
SOCS3, SP1, SPI1, ST18, ST2, STAT1, STAT3, STAT4, STAT6, SUMO3, SYK, TAC1, TBX21, TGFA, TGFB1, TGFB2, TIMP1, TIRAP, TLR2, TLR3, TLR4, TLR7, TLR8, TNF, TNFAIP3,
TNFRSF12A, TNFRSF1A, TNFSF11, TNFSF12, TNFSF13B, TP53, TP63, TRAF2, TRAF3, TRAF5, TRAF6, TRPC3, TSLP, UCP3, VAV1, VCAM1, VEGFA, VEGFD, WNT4, XPO5, ZNF366
